phosphatidylcholine catabolic process
Caenorhabditis elegans, Gene Ontology annotations

The chemical reactions and pathways resulting in the breakdown of phosphatidylcholines, any of a class of glycerophospholipids in which the phosphatidyl group is esterified to the hydroxyl group of choline.

Identifier: GO:0034638
Synonyms: phosphatidylcholine breakdown; phosphatidylcholine catabolism; phosphatidylcholine degradation
Parent terms: is a phosphatidylcholine metabolic process; is a glycerophospholipid catabolic process
Aspect: biological process
Evidence codes: IDA direct assay

Genes annotated directly (1):
- ipla-1 (Intracellular phospholipase A1): involved in, IDA PMID:23007400
